# ME3 (malic enzyme 3) (part 1 of 7)

Organism: Homo sapiens
Source: GTRD 20.06
Method: at least one ChIP-seq meta-cluster of the factor in the promoter, -1000 to +100 bp from the transcription start site

Bound genes (18240):
CEP20, AAGAB, DARS2, RAB11A, SEC23B, ENSG00000237753, RUNX1T1, PTCD2, AC093752.2, FAM111A-DT, INPP5A, ZC3H15, TFG, CTSS, OAS1, MYO1C, HEATR5B, C22orf46P, SHCBP1, EIPR1, DIPK1A, LOC124902062, RHOQ, ADRA2C, SNORD12,
ENSG00000232912, ATP6AP1-DT, TRIM29, VWA3B, ONECUT1, BCAS3, FAM234A, PPP3CA, AL513320.1, TRIM16, LIN28B-AS1, GRK3, MCFD2, APBB1, SRP72P2, SSBP3P5, PCOLCE, LINC00467, RAP1B, BRME1, LINC02846, KIAA0930, FAM230C, ZNF91, CA5B,
HIGD2B, NIF3L1, SEC24B-AS1, MAP2K2, SLC1A4, HDAC11, TRIAP1, LRRC8B, VPS13B-DT, PIK3R4, STX8, TET3, TP53TG5, JMJD7, MTIF2, U91328.2, CCAR2, AC245014.1, ENSG00000223653, ACAD10, UQCRB-AS1, MRAS, PHF10, PPP4R3A, PDE3B,
ZNF100, B3GNT5, ENSG00000267144, AC092941.2, VAT1, BTN3A2, DEPDC5, SRRM3, COLEC12, TMEM35B, TRAF2, MORF4L2, AC018653.1, ZNF57, BRINP3, CSGALNACT2, PTGER4, TCTN1, ISG15, MAPK8IP1, WASF1, NME7, COL25A1-DT, ZNF594-DT, ENSG00000226239,
DACT3, DYRK2, TMEM97, NDUFS3, ORAI3, FGD6, WDR38, KRT8, ENSG00000257839, UGP2, POLR2B, AGAP3, CHST3, TGILR, AC091564.6, FANCF, ZNF552, TLR1, RABGAP1, ECE1, TMEM161A, MBNL1, MED12, ENSG00000268870, PSMC3IP,
AP001062.2, SEMA4C, CARM1, YJU2B, PJVK, LOC124904411, DCAF5, CINP, RESF1, ENSG00000249650, UTS2B, TEF, ZNF460-AS1, SLC46A2, TRAK2, DSN1, SLC49A3, SLC67A1, PPP5D1P, SSR1, CNOT12, AL139412.1, ACADSB, PRKAB2, CD36,
PPM1N, ADH1C, AP000781.1, CCDC124, LOC101929657, TNS2, DGAT2, SLC26A1, AC009133.2, KATNAL2, TRAPPC14, STAG3L5P, CGN, LINC00160, FHDC1, KBTBD11-OT1, NKX2-8, MIR141, AL157888.1, DSCAM-AS1, WEE1, ENSG00000223509, METTL18, ANTXR2, RAPGEF2,
LOC107985532, LINC03042, MPZL2, GTPBP4, AC076968.1, CCDC38, TMEM179, UBN1, PSME3IP1, CCDC85A, SNRPE, RNH1, ZNF25, AIRN, RNU6-972P, STAT4-AS1, FBLN2, RFX1, UFD1, GLI2, AL365295.1, SRI, HEBP1, FOXB1, ENSG00000275645,
LRRC8C-DT, ENSG00000270673, THAP7-AS1, ENSG00000237854, CROCC, ICA1L, AL354811.1, ZBED3-AS1, SYCP2, SUGP1, ENSG00000255899, ATP1B2, PCDH15, AC008686.1, LOC101928014, CASKIN1, AL391069.3, ROMO1, RIOK3, NARF-AS2, ENSG00000250629, CCDC6, MIR8059, TRIM14, TRIP4,
DPH5-DT, WNT2B, TMEM263, MIR5088, AC005537.1, CAMSAP3, LOC105371129, UGT2B26P, PODXL, ENSG00000259467, ZNF232, ENDOV, AC116667.1, EIF4E, H2AC6, ENSG00000169084, NCSTN, GNPDA1, PPP1R16A, DRAXIN, AC104389.5, ZNF321P, LINC00665, WHRN, FAM222A-AS1,
HLTF-AS1, NPAT, LOC124906002, CHST15, EPN3, RNU6-697P, SYT2, PNISR, RAB3IP, TSPEAR-AS1, ENSG00000246263, ADHFE1, MAP4, AC008750.5, FARP2, PPP1R42, IST1, FARSB, APLP1, SLC35G1, GOLGB1, SLC52A2, AC010320.1, LAMTOR3, CDC7,
SF3B4, DNAJA2-DT, E2F7, MTRES1, ENSG00000260924, PLEKHG7, ALG11, DDX21, PPP1R27, HERC3, TRMT13, DDX19B, PLXDC1, PKIG, RSPH1-DT, MCUB, RPL26P33, NQO1, PTTG1IP, ENSG00000249773, ENSG00000233021, STON1-GTF2A1L, LINC02731, IRF2BP1, NOSIP,
PHF5A, SS18, PGM3, ZNF799, ANTKMT, SNX9, EEF1A2, PRICKLE2-AS3, MOCS1, FAM13A, ENSG00000215878, RN7SL657P, SNHG25, MED1, DLG2, NPHP3, TYMS, ENSG00000273066, ENSG00000229715, CASC2, GALNT12, MRPS31, AP003900.1, C17orf75, IFIH1,
MIR6089, ACVR1, GSX2, MED24, LRIG1, ADAMTS7P4, ORAI1, ENSG00000232504, NLRC5, ARHGAP24, ALG5, LOC101927495, ENSG00000226853, AQP4, AC022007.1, TCHP, ADO, DUSP5, FAM156A, CDK5R1, ATP1B3, AL645608.7, BANF1, CTDSPL, TMED9,
MISO1, LMX1A, FANCL, ENSG00000283485, UBE2G1, PRR35, B3GNT6, C3orf38, STUB1-DT, COL5A1, MICB, CCNB1IP1, LOC100420066, MANBAL, NPTX1, MFAP1, BMPR1B, BATF, XPOT, CFAP52, TCF25, STIL, ZHX1-C8orf76, EIF4EBP2, OR7E47P,
GOLGA8B, RAB35, RPS26, NT5DC2, RPL23AP77, LINC01140, API5, LINC00629, SNRNP48, NRG2, LINC02950, ENSG00000283332, ENSG00000264340, ALOX15P2, OR5M5P, AC090844.2, NCR3LG1, PPP1R12C, HAR1B, USP3-AS1, SIX3, FGF9, HOOK2, KPTN, RNVU1-27,
KLF14, MXD4, CSGALNACT1-AS1, PSMD8, ENSG00000259498, TARBP2, PRR14, ZNF691-DT, BORCS8, RHOT2, AC019131.1, NDST1, GPSM3, IL5RA, CCNJ, ATP8B1-AS1, RPL6, SEPTIN9-DT, AC079305.1, AQR, KRABD4, LOC101929408, WNT5B, LOC105375851, SLC4A8,
AL121672.3, ZDHHC9, AHCYL2, AC107884.2, PCMTD2, PORCN-DT, NDP, TUBA1B, ZNF385B, INTS3, RNU6-7, CD68, ST3GAL5, KANK4, ENSG00000272277, ADORA2A, YDJC, AC079305.3, NUP153, CEP19, TRIM36, ENSG00000260170, IL1B, PSIP1, RFTN1,
SOAT1, TRPM8, TRMT10B, ENSG00000235316, LOC102723701, TOR1AIP1, AFAP1L1, AC096536.2, H4C1, TIMM23, ENSG00000280232, CANX, LHFPL2, TMEM185A, ENSG00000229007, NHEJ1, ZNF526, CEACAM21, MVK, BRK1, DPYSL5, ABHD12, CCDC191, PNKD, CRIM1-DT,
ENSG00000279454, TRIM35, MBD1, SNORA74D, RNU6-178P, PRICKLE3, FBXO5, ENSG00000280277, AC068473.5, PPP1R3E, DELE1, LRSAM1, CMTR2, NCOA5, ST8SIA6-AS1, WWP1, SLC2A8, ARNT, RNVU1-2, UBE3C, LOC124900430, LDB1, HHAT, LINC02200, RTN3,
CD83P1, MPPED2, RPL21P72, ENSG00000253217, GFUS, CKAP2L, AGPS, PRMT1, KCNK5, EWSR1, MAFF, ZNF420, SEC22B, ENSG00000281446, MGME1, NIPAL2, ENSG00000260404, FALEC, BMI1, CCSER1, PRKAR2A-AS1, CIDECP1, ZNHIT2, LINC00940, ADIPOR2,
EFR3A, PUDP, SNX13, MIR7153, ENSG00000248050, BRSK2, CHPT1, NEBL, NUB1, ANO8, CKS1B, HS6ST3, ENSG00000257622, AL133445.2, ARHGEF3, DLG4, SNX25, ENSG00000278400, ENSG00000235079, SMG1P5, BMP2K, SPTSSA, RTN4R, NPRL3, GGH,
RFC3, SNN, HDGF, AP000936.1, KDELR1, NLRP3, EXOC4, OCRL, TBCD, LPXN, EFNA4-EFNA3, ENSG00000268400, GIN1, SNHG11, AC104564.3, ENSG00000232903, AKAP11, STX18, SFXN1, NICOL1, UCK2, TNFRSF19, LETMD1, MCM9, FAM199X,
SLC22A17, PPP1R3F, MIR4446, NOTCH1, LINC02458, ENSG00000232104, DCLRE1C, AC106791.2, LBH, RUFY1, DUBR, SLC5A4-AS1, AC104461.1, NEMP1, DAZAP1, ENSG00000258017, ELOA, PLXNB1, EXOC8, ZSWIM7, SKP2, IRF7, ENSG00000261348, EPB41L3, PPIL1,
HAS3, AC005786.2, ATXN10, PANO1, PPIH, AL162713.1, ENSG00000248235, MNT, ZNF354C, ENSG00000236519, ALMS1, CHKA, UBTF, RNF113A, MED4, ZNF521, PCDH9, LINC03107, THAP2, DDX18, LMAN2, UHRF1, LINC01508, TM4SF1, JMY,
PGLYRP2, ENSG00000273189, OSBPL1A, PNPO, DEAF1, EPS8, DNAJC27, RN7SL382P, MED7, CAMKK1, SLC2A1, FARSA, SLC36A1, PHETA1, TRIML1, EIF2AK1, SUMO3, LRRC41, MIR4726, GVQW3, GCOM1, SRP9, REEP5, PSMB8, NUBPL,
TTC41P, TMEM78, ENSG00000232212, CFAP299, ABLIM1, ENSG00000148362, VAMP8, FOXD1, LRFN4, AC114956.3, PACRGL, LINC00863, ENSG00000267827, OGFOD3, DIDO1, PIGL, SEC61A1, BAZ2A, PSPH, ARHGAP5, ATP6V0E2, RPS6KA6, UBE2W, ABCA11P, AC008115.1,
GPN3, ZNF2, MAP4K2, APEX1, AC015795.1, SNORD48, TBC1D22A, FRAT2, AC145285.3, TPMT, EGLN1, ENSG00000254286, LOC101929566, PDHX, LRMDA, ENSG00000254348, SRXN1, AC008543.5, RPL14, PIPOX, HAUS6, KDM7A, GALNT16, PRKAA1, AC239800.2,
EXTL3-AS1, PHYHIPL, CDK2AP2, POLR3F, ZNF266, SETBP1-DT, ABCB10, AC016597.2, SUCO, SCMH1-DT, RRP8, DNAJA1, ARPC1A, STEAP4, ZNF48, LRRC43, SNRK, TIPARP, INKA2, POMP, MIR4295, CACNB3, LPO, RPPH1, AFF3,
AC006299.1, MSL3, AMMECR1, KDM1B, CABIN1, PTPN21, FEM1C, ENSG00000272297, LINC01925, ENSG00000229612, HERPUD1, SGPP1, ENSG00000249947, EZH1, ENSG00000231566, RECQL4, DNPH1, CHMP1A, ENSG00000229334, RPS13, HPF1, ENSG00000213999, BEAN1, FAM131B, EHBP1,
LNC-LBCS, TUBB3, LRIG2-DT, ZNF569, ENSG00000237719, MEGF10, RFNG, SMAD5, ENSG00000254481, EHBP1L1, ENSG00000280890, ENSG00000273750, USP27X, NOXA1, H2AC25, MAGOH-DT, MICA, LINC02018, H4C3, MAPK12, PTMS, INO80B, GPAT4, LETM2, FAM228A,
TBL1XR1, NEK2-DT, KRABD2, CFAP36, TRPM2, ENSG00000279123, MRPS11, EPC1, PLCXD3, PTGES2, SPATA17, SNX33, SDE2, ENSG00000227398, ARID1B, ENSG00000268744, LINC03057, PAGR1, TRIM33, TMEM116, FAM151B-DT, ARIH1, GALNT4, CLIC5, TG,
SSR4P1, CTXN3, TMC6, NMD3, GPC3, GRK3-AS1, ENSG00000262633, ENSG00000279799, RASSF3, PLPP2, PPFIA3, ABHD18, AC006449.6, RHBG, LOC124904721, COX6A1, CHRNB1, MBD6, LOC105371240, MNAT1, SERPINB5, STX17, LOX, ANXA4, WDR25,
ZHX2, PCNX3, CASP4, RUSC2, SRSF9, DIS3L2, ENSG00000277583, PRSS12, TSPYL2, RNASE4, ARMC5, AP001412.1, CD9, AC104653.2, SLITRK5, ENSG00000273389, CACNA2D4, PRDX2, ID1, RXFP3, SPINT2, ZNF319, LAMB3, IARS1, NDC80,
PPIL6, TYK2, RBMX2, AC092567.1, TNKS, INPP5J, SESN1, LHX9, PGM5, ANGEL1, CFAP184, TMEM141, CTDP1, SNHG8, EYA3, ENSG00000282995, GPR155, EXOSC7, NRF1, HMGXB3, ENSG00000260584, ENSG00000273724, KCTD2, LRCH1, CAPN10-DT,
UNC45A, EPB41L4A, HECTD3, HPGD, ZNF528, ST6GALNAC4, CAPN1-AS1, ENSG00000259474, HAUS8, EML1, HLTF, AL360012.1, HMGCR, ENSG00000280129, PPM1L, DPYSL4, C14orf132, ENSG00000267321, CREB3, ENSG00000278965, ENSG00000187534, AC019183.1, DLG3, NMRK1, DIS3,
ARHGEF18, MRPL10, ENSG00000278862, ENSG00000277013, RNFT1, LINC01770, MISFA, PDE5A, FLVCR2-AS1, VOPP1, PDCD6IPP1, SOX11, AL365203.2, AKAP13, UBIAD1, PSMD10, CDKL3, MIR548Z, DEPDC1-AS1, PDCD4, ENSG00000214347, TMEM164, ISY1, SLC12A8, SRP14P4,
TAF4, ENSG00000279742, AL138767.1, SBK1, FBLIM1, FOXP4, ENSG00000244560, ATG4D, ORC5, LCLAT1, ALG3, KIAA0232, SLC35E1, ENSG00000273974, TLCD3B, AC107398.2, NUDT8, RPS17, AC009148.1, ARMC9, INTU, TEPSIN, ENSG00000280233, AC020978.4, PKP4-AS1,
ARFGEF3, CYP3A43, ETHE1, SMN1, ATP8A1, FAM24B, ANXA11, NFATC3, APP-DT, ENSG00000269859, GAN, MIR563, ENSG00000279609, NUS1, CDH24, AC010223.1, SPATA24, FHOD1, AL161782.1, HDAC11-AS1, ENSG00000261439, ENSG00000259347, PDIA3, RNVU1-6, CYRIB,
ENSG00000262962, SOX5, GNG8, SMAD6, RGS5-AS1, KCTD14, CDS2, USP39, RNF130, AC011773.1, ANKRD40, SNORD58B, CLASP1, PPFIA2, CACNG4, DHX33, FBN1, ATP6V0D1-DT, INTS10, PPP1R37, LYRM7, ENSG00000263293, AP5M1, CCDC88B, TCEAL1,
ARHGEF11, RPL22L1, PEX39, AP2A2, PTH, ARFIP1, HMGN2, ATP5F1E, MAN1A2, CD72, FTSJ3, BAG5, DNPEP-AS1, SELENBP1, KLHL13, C1RL, PPM1A, ENSG00000237004, ENSG00000267188, ENSG00000277957, ZNF561, NTRK1, SELE, LOC105369167, MYL6B-AS1,
SPTLC2, LINC02908, NXPH3, MT-TR, TOP3A, MTOR, HSPBAP1, C15orf40, TNKS2, ENSG00000269303, GTF2H2C, FAM50B, STARD7, C1QTNF9, GLS, ANTXR1, MIR3181, ENSG00000188459, HES1, ATP6V1B2, ZHX1, NPY5R, AC083843.2, PASK, AL161772.1,
ARHGAP6, LINC01992, AC025262.1, DDHD2, TUBB2A, KDM1A, BMX, AC079866.2, ENSG00000260475, ENSG00000249116, ENSG00000234604, C19orf12, MAPKAPK5-AS1, CDC37, ZNF780B, RNASEH2C, BRPF3, AC010997.3, EPHA4, ALG10, OGFR, DBR1, BRD4, AK5, AC012676.3,
SCAI, C2, SNHG1, RPS4X, ZFP2, UCK1, CPSF4, ENSG00000253919, LACC1, PON1, HEPACAM2, TUSC1, TRAPPC5, POM121, ATP6V1H, MAFTRR, AC026770.1, TRCR1, BUB1B, RNF128, SHPRH, ENSG00000253771, SIX1, LINC01322, ACTN3,
C10orf95-AS1, NDUFS5, ZDHHC3, UBR2, ENSG00000259023, CA5BP1, NBPF12, CDK13, PNCK, DPY30, MYCNOS, GFOD3P, MICU3, ARHGEF3-AS1, FMNL3, SLC6A9, AP002892.2, HMMR, SGSM3, CARNMT1, CYP20A1, ENSG00000272896, ZNF570, TMEM196, GOT1-DT,
CPPED1, DLGAP3, DNPEP, LINC01260, ENSG00000278999, TBC1D23, ENSG00000258813, RETSAT, SATB1, GLIS3, PCIF1, ATP6V1G2, EMSY-DT, MTDH, AL133304.1, RPL34-DT, PSMB9, ENSG00000281676, ACAT2, ENSG00000229751, CDC42EP4, ENSG00000274798, RNU7-116P, AL162511.1, CFAP276,
TRMT112, ENSG00000273112, ZNF256, TBC1D4, CTDP1-DT, RN7SL832P, PCED1A, GATD1, GSDME, GOLGA1, SH3GLB1, ARMC7, NDUFA13, SLC34A1, RNF157-AS1, NUP50-DT, SLC24A1, KNTC1, VPS50, SYNGR4, APPL1, AC104472.1, PCDH12, TTI1, GAPDHP22,
WDR64, TEC, TSPOAP1-AS1, PPP1R15A, ENSG00000271380, AF129408.1, YIF1B, LOC124900306, AC117394.2, MSH2, ENSG00000270982, AC022098.4, RPL18, RPS28, FBXO16, GPBP1, FAM47E, COPG2, ENSG00000197943, MRPL2, PAPSS2, HEY2, AC016700.3, SERGEF, ITGB3BP,
RASGRP2, TRIM34, C8orf76, BTBD1, SREK1, EPHX1, DUSP8, ENSG00000278144, GTF2A2, PDZD9, LSM6, RFX6, TYW2, KDM4D, SPINT1-AS1, WRNIP1, CPT2, HUNK, DERL1, TRAJ31, HNRNPA2B1, RMND5A, CIPC, HNRNPA1, COMT,
DMXL2, PPP2R5B, MRPS30, LPAR1, MAP3K9, SLC35E3, ZNF770, SOCS3-DT, EXOSC4, RASSF4, KANSL1, PLOD2, CSAG1, E2F8, PDHA1, RNF103-CHMP3, STAMBPL1, AZIN2, C22orf39, PLAC8, CDK16, MAT2A, DRAM2, WDR48, AC011445.1,
KIAA0825, MBD3, ACBD4, SNRPB2, BBS7-DT, NET1, PDLIM5, NELFE, ENSG00000224339, ASAP3, TAF13, PCSK9, ENSG00000248015, PTPN3, PIK3R2, DAPK3, RSAD1, CAV2-DT, SHB, ZNF516, PTPRN2, ONECUT2, CDH1, BFSP1, RPS14P10,
ENSG00000197912, LOC100505942, ENSG00000213228, KLF11, UBE2L5, ZC3H3, ENSG00000271443, AMTN, RPS18, ENSG00000277922, SND1, NUP88, NTMT1, ZNF714, CTHRC1, RAB20, MAP3K12, DLST, C6orf120, PWWP2B, PROSER3, SOCS1, ZNF563, SAMM50P1, NCAM1-AS2,
UBE4B, GADD45GIP1, NBEAL2, MAPKAP1, PCDHB14, NIPAL3, HMGXB4, ERGIC2, PXN, WDR5, ENSG00000276206, AC069185.1, AC097065.2, BLVRA, AK2, ENSG00000261147, UXS1, BRD1, ENSG00000260729, CTBS, CEDORA, DUSP16, CLPX, EEF1D, ENSG00000243501,
ENSG00000272772, BACH2, CHRM2, LOC100287808, BMS1P1, GPT2, RPS6P17, SLC71A3P, LYSMD4, TRDMT1, SRGAP2C, HOXB3, ZBTB8B, CIZ1, USP2, DOK6, CDC16, OGFOD2, SLC60A2, SPATA41, ENSG00000278410, CNN2, WNT4, COX10-DT, ENSG00000260209,
FAM81B, ENSG00000234556, PGAP1, CIAO3, ADAMTS15, CD276, ENSG00000280054, PMF1, PPP2R2A, ZSWIM9, MAST3, CARD8, ADORA2B, MESP2, ATP5MC3, DLGAP4-AS1, AC007249.1, SLC5A2, CCM2, FAM50A, SEZ6L2, DDX1, GJC3, TMEM167A, NF1,
RNA5SP168, LTV1, ENSG00000272762, MAU2, LENG9, TBCB, ENSG00000258829, RXYLT1, AC090970.2, PGAM1, TIMM8B, KATNAL1, MEAK7, ZFHX3, ANKRD49, LIPT1, SLC24A4, MIF, ENSG00000239969, AC074138.1, ENSG00000276418, MBNL2, CFL1P1, NDUFV2, TRIM39,
SLC23A2, LOC101929538, TP53I13, ZP3, HSCB, ENSG00000279692, SMG7-AS1, NUDT11, ENSG00000259242, ENSG00000258284, PLEKHG4, PRC1, ENSG00000259775, AC011500.3, MFSD6, CCDC149, DLX1, DISP1, ENSG00000229931, ENSG00000269516, PHF6, PHF3, GTF2H1, THSD7A, PPP2R5C,
SMIM15, C1orf21, DPP9, STK33, AL139288.1, NDUFAF2, MMAB, SERINC2, PKN2, AC005520.5, KANK1, AC073869.5, ENSG00000281620, FH, ENSG00000272524, LONRF1, DPF3, ISCU, WDR59, COMTD1, OGFRL1, ENSG00000254929, FOXRED2, E4F1, ARHGAP29-AS1,
AC068987.1, AC079336.1, DCTN5, MT-RNR1, MSH5-SAPCD1, BARD1, FRG1FP, LOC101928965, DCLRE1A, RRP15, PGD, AC107214.2, SCYL3, ENSG00000280367, C2CD2, BCL6, SP8, SLC25A48, ENSG00000256248, ENSG00000145979, ZNF286B, TOMM7, SYT17, WDR90, MYO5B,
TAMM41, MDC1, STAU2, SMURF2, ATP7A, RFC4, ENSG00000224322, MRPS30-DT, FAM86KP, AP001178.1, ENSG00000258285, SLC2A2, ENSG00000277967, ZBTB38, SETD4, FOXC1, ZNF350, COBL, ZMYM2, PTPN12, PLCB2, RIMS4, NKRF, POU2F2, DDIT4L-AS1,
CDK5RAP1, PARK7, ERICH1, BMP8A, DIP2A, ILF3, ENSG00000280828, LRP2BP, RNU6-170P, DNAJC28, BEGAIN, SNORD46, TTPAL, AF129075.2, WDR93, ENSG00000236333, ANO3, MCF2L, RP9, PPP1R14B, ENSG00000260899, GSTM3, ELP1, MIR449C, CCDC57,
TAF1A-AS1, CTNNA2, STARD4-AS1, ATP8A2P2, ZFHX3-AS1, RAD54B, PARM1, ACOT8, RNF187, AL162258.2, TPM2, ENSG00000263212, CCDC40, PATL1-DT, KLHDC10, PSMA3, FXYD6-AS1, TMTC1, RPL37P11, VIPAS39, DYNLL2, KXD1, MIR3934, MMP13, COL26A1,
PRR18, PTDSS2, PPTC7, ENSG00000279075, GCG, ARHGAP42, AC023509.3, FUBP1, ENSG00000227775, ENSG00000272459, ENSG00000260413, TFRC, ENSG00000250299, PACSIN2, AC010401.1, XPO6, TSPAN7, ARID3B, SIX2, CPNE3, ENSG00000271335, GRAMD1C, ARHGEF5, ADD3, AC005546.1,
S100PBP, PROCR, LINC01778, ANKRD42, RPS6KA3, HMG20A, GINM1, FBXL20, COPA, AP000941.1, MECP2, FOXJ1, POM121C, IDH1, FBXO41, CHCHD4P5, NRIP3, HIRIP3, ENSG00000279719, TTC39B, COMMD8, KDELR3, SMIM30, MAPDA, ZMYM6,
BCL3, RTN4IP1, NDUFB3, NR3C2, MPI, SEC23A-AS1, TP53INP2, FOXF1, TBR1, SBF2, MOSPD3, MRPL51, ENSG00000244245, RPS3A, DFFB, PEX1, MIRLET7I, ZNF37A, LOC124900425, CAPN7, XRN1, PRIMA1, YAE1, CFAP53, PARD6G,
TAP2, PDCD2L, DSCC1, ENSG00000267594, MCPH1-DT, ADPRHL1, TMCC1, ENSG00000262099, FAM131B-AS2, MIR5689HG, TMCC1-DT, FHAD1, MIR638, MGP, ENSG00000232202, ZNF549, ENSG00000259522, ZNF777, AARS1, SCARA3, COX20, NAV2, MIR6825, TRIM67-AS1, ENSG00000260572,
MED23, ERAP1, CCNA2, TXLNA, SYNGR3, IFNGR2, ST8SIA6, HELLS, AP002770.1, MFSD1, ENSG00000250387, RNASEL, SEPTIN6, ZDHHC4, PDPK1, SLC25A16, NSUN5, ENSG00000259171, CPNE7, COX4I1, AL358933.1, ENSG00000271099, ENSG00000244300, LIMD2, SHLD1,
RAB8A, ARMCX3, BOD1L1, CUL4B, ZNF696, FMNL2, IFI44L, ABHD16A, SEMA6C, ZNF606, VLDLR-AS1, CXXC4, MORN3, ENSG00000279283, ZNF804B, ENSG00000141858, LRRC3-DT, DMRT1, SPATA33, LOC644169, DNAJB12, ADAMTS16, FANCD2OS, FASTKD2, RAB11B-AS1,
ZSCAN26, VTRNA1-2, PLEKHA5, AC015802.4, VEGFA, TRPT1, ZNF519, LINC00908, PWWP2A, NT5C, SNORA6, RPIA, NEURL3, ARRDC2, AIG1, IRX4, C9, HSPD1, ENSG00000282527, FAM241B, ELOVL7, ZNF789, LNX1, FNDC1-IT1, CDC14A,
AL359880.1, RNU6-748P, AL139384.2, SLC5A8, ZNF334, SAE1, BUB1, CELF6, DPY19L1, AL022157.1, MPDU1, LONRF2, ZNF3, LINC02709, KAZN, ZNF566-AS1, LTA4H, ENSG00000232059, CAP1P2, PSME1, POLG2, AC008438.2, ZZZ3, PHLDB2, CASP3,
AC009387.1, UNC50, MPZL3, AL138995.1, MAGI1, R3HDM2-DT, PSMD13, SERINC4, LYPLA1, AC093904.1, COPZ1, TXNDC17, COA8, CHD2, SUSD5, SEPTIN7P13, PDS5B, MAGED2, TZMP1, ETV7, MOB3A, TOR1AIP2, AC021594.2, BAZ1A-AS1, VPS8,
ABCG1, TNFSF10, CC2D2B, ZFHX4, ENSG00000145075, C18orf54, SLC50A1, NDUFV1, GNG2, WNT3A, RORA, DPP7, AC003101.2, TNKS2-DT, ENSG00000269755, ENSG00000279629, SMG5, HMBOX1, ENSG00000272741, ZBTB20-AS4, RIC3, EPIC1, MRPL11, OTUD4, HELB,
SET, MARCHF10, EMC10, CLEC5A, MAGEF1, AC113146.1, PCBD2, PPAT, AP002360.2, ENSG00000277599, ZNF253, TRMT61A, NDUFB4P2, LOC124900516, BSG, UMODL1, DYNC1I1, METTL8, CIRSR, MTF2, ENSG00000251322, ENSG00000283234, FHL3, FLT3LG, FGD5-AS1,
ENSG00000264772, LOC124905290, HINT2, MIPEP, ETS1, TMED3, NRCAM, GPA33, STX11, AC093496.1, SLITRK3, PDS5A, PTS, TEN1-CDK3, FKBP9, ERCC3, FLJ30679, OBSCN-AS1, BBS5, ZNF860, PSMB5, SNRNP40, PHACTR1, ZNF85, RCOR3,
DNLZ, KCNC2, RRP12, NR3C1, ATF6B, RAB26, TSTD1, ACAA2, ROS1, MIR5685, GLOD4, FRS3, PTPRZ1, KLHDC3, CREG1, ERO1A, FGF20, KIF20A, PEX2, CHURC1, ZNF784, VARS2, EIF5, ALDH1A2, MRPL17,
ARSB, AP000692.2, PTPN1, DHDH, ESRP2, USP45, TMEM131, ILRUN, DNAH11, ENSG00000277324, VSNL1, SOX18, STEAP1, ENSG00000141979, ILF3-DT, ADORA1, ENSG00000283108, SPX, AC073323.1, DDB1, RBFOX1, SNAP47, RPL32, TMEM42, TECR,
CEP85, ASF1B, NUP98, PINX1, ZSCAN25, C2CD5, RNF215, POMT1, SMG8, DLG1, HK2-DT, CLTA, INPP4A, RMDN2, CATSPERE, TARDBP, COPB2, NKD2, AL356859.1, MSH6, SLC35F3, MAD2L1BP, ENSG00000226965, WDR89, OFD1P17,
DHX38, ECI1, KAT8, RAB3D, RN7SKP114, CNTNAP2, TTC16, RABGEF1, ARHGEF2, AURKB, MEST, NARS2, WRN, ABCC10, CENPBD1P, CSTF3-DT, MYOM2, DCTN1, RAET1K, IL1RN, CPNE1, AL139287.1, FZD3, LIMK1, AC124944.1,
UPF3A, RAB33B, NFATC2IP, RPL36A-HNRNPH2, LAMTOR4, BAALC, NUDT16, UQCRB, ENTPD8, ENSG00000260274, ENSG00000231881, AL023803.3, CRIPTO, FOXO1B, AC010632.1, MAGIX, FOXK2, TACR1, ENSG00000274874, ENSG00000186854, SLC12A9, INHBA, AC087239.1, H2BC6, MIR548AL,
ENSG00000259441, ST14, ZNF138, ENSG00000166848, ENSG00000069712, NPW, BBIP1, QNG1, RELCH, MEX3D, TTBK1, SNX22, SGMS1, KIF26B, ATP2B1, HIKESHI, SMIM10L2A, SLC45A3, FBXO21, H1-10, ZNF607, SPATA1, TARBP1, DYRK1A, CHST8,
CENPI, PLK1, FERRY3, ENSG00000260007, HOXC-AS1, ENSG00000151067, MIER2, CAPN10, BMP3, CBLN2, B9D2, C10orf71, FBL, MPPE1, RBPMS-AS1, MIR3180-5, INSR, TAPT1-AS1, CTSO, CLUL1, SLC7A11, IL4I1, CBR3-AS1, COG2, PLEKHS1,
CAPZB, PTHLH, ENSG00000236643, EIF1AD, ZBED6, DHPS, RBSN, ZDHHC22, ATXN7L2, SP4, RPE, AL163953.1, CCDC61, ENSG00000120709, ZNF613, S100A1, ENSG00000234877, AC009053.2, LINC03052, FAM86MP, HPN, ENSG00000227540, JPX, TENM4, SNORA80B,
TSFM, FOLR1-AS1, ENSG00000254553, ZNF564, TOP6BL, GUCY1A2, AVPR1A, ENSG00000203706, DNAL1, CASK, CATIP, DENND2A, CRTAM, H4C8, E2F1, FRYL, LEF1, ABHD5, FAM76A, TMEM91, DTX2P1-UPK3BP1-PMS2P11, AC074212.1, AP000786.1, LINC02724, AC092295.1,
P3H1, EIF4EBP3, PDSS2, LAGE3, MIR3912, HAVCR2, GPBP1L1, SVEP1, PPP1R35-AS1, ZC3H4, ENSG00000251079, SNRPD2, ENSG00000249378, ZSCAN5C, SNRPB, ENSG00000266473, BASP1-AS1, UBE2D4, COL16A1, RHOBTB1, HSF1, ZNF354A, UHRF2, MTHFD2, ZBED1,
CACNA2D2, MRPL22, PIAS1, SNHG7, SNAPC1, MAPK10, SCN4B, ZNF17, LINC02259, DET1, ENSG00000258186, LOC105370969, ENSG00000257497, RASSF9, GPM6B, UGT2A3, AC100835.1, QSOX2, DNMT3B, CYB5B, RTKN, AC074135.1, STXBP5, ABCD4, USP25,
INAFM2, OGFR-AS1, AL592071.1, PRDX3, ZNF816, AL627230.4, AL161645.1, MIR300, C12orf43, ENSG00000265179, NUP54, SRSF8, ALOX15, SRPK1, ENSG00000171570, TFIP11-DT, CALM1, USP1, SLC43A2, LOC101927793, SYN1, ENSG00000258569, SHPK, MFF-DT, OVOL1,
AL356441.1, MNMIP1, NGRN, KLF9, GYG2, ROBO3, EIF4G1, LRRC37A5P, AC010198.1, PLEKHB2, FRMD6, NDUFAF6, CDNF, USP14, PWP1, RAB6D, PALM2, ENSG00000259424, ALDH4A1, DDIT4-AS1, ENSG00000268790, MARCHF3, ODAD3, LAP3, LRFN5,
LINC01252, POC5, ENSG00000233511, MIR2113HG, LINC00680, PSD2, SELENON, ENSG00000256557, ZMIZ1-AS1, ENSG00000278077, FGF22, NKTR, TASOR2, SH3PXD2A, TRIM15, AC087289.2, PRKCQ, TMEM151A, REXO1, AC130324.3, NEGR1, STEAP3, MIR4279, SH3GL1, AF131216.4,
INHBB, ENSG00000255073, RIIAD1, CCDC134, BCL2L1, FDXACB1, CDHR3, ENSG00000237637, RBBP9, ZGPAT, LSR, SMYD5, DORIP1, PPM1E, DVL1, ABHD14B, TRBV8-1, SNAP25-AS1, MAHAC, BLOC1S3, MED28, ENSG00000259132, MIR4733, CHST12, ZC3HAV1,
RPAIN, GAR1, ACBD7, ANKRD6, EMID1, P2RX7, SPACA5, RIC3-DT, RNU4-72P, GHRLOS, TAF7, SLX9, TMEM52, KLHL24, LOC127814295, DOCK5, MAGEA10, TSG101, ENSG00000228737, AC002310.4, TSR1, ENSG00000261514, GLRX3, LYSMD2, DCUN1D5,
CLUHP3, MCPH1, AC005920.3, DHX29, HEIH, ENSG00000197182, NR1D2, CFAP298-TCP10L, BRI3, MYO9A, TBC1D8B, KCNIP4, DZANK1, ENSG00000217862, DDIT3, R3HCC1L, PKP4, SEH1L, ESCO2, EIF2S3, MIR574, MPP2, RAB3C, CCDC71L, ENSG00000257252,
NYAP1, MED13L, SNORA16A, LAMTOR5-AS1, MARCKS, IFT43, ENSG00000213561, GGCX, AC009478.1, PLCG1, R3HCC1, TCP11L2, ENSG00000260282, LNX2, SLC29A3, TRIM8, MIR4434, WDR31, ENSG00000271581, MPV17, AC114271.1, COP1, ENSG00000234142, LINC02112, PEDS1-UBE2V1,
LOC124903931, IRF2BP2, TTC13, AL160290.1, ENSG00000246100, BMERB1, AC073508.3, ARHGAP22, MTA1, AC138466.1, ID2, GOLGA7, DUXAP10, FNBP4, CYB5R5, TMEM53, NIPSNAP1, PIGP, UBXN11, PCSK7, PALLD, ZFR, MAP2K3, LOC100130801, ENSG00000232098,
PARD3B, AC009720.1, IPO7, FBN2, AL157904.1, GKAP1, MED26, NHSL3, HIBCH, LIPA, LARP1, RABGAP1L, MCF2L2, ARAP1, MIR1302-4, STAG3L3, AIF1L, RGS6, PSMA6, DLG5, KIN, ENSG00000254953, ENSG00000250222, LINC00240, PTP4A1,
ENSG00000214145, DKK2, EIF1AY, MIR4512, MAP3K10, SCD, SCAF4, CTPS2, LONRF2P1, RNF167, C9orf163, GLI4, IMPA2, ZCWPW2, ENSG00000230021, SNHG17, KLK2, LOC101927259, ATRX, PRKCZ-DT, GATAD1, LOC101927661, CU104787.1, ATP5PO, BAG3,
RBBP7, PRKAG2-AS2, NAT14, PLAA, NSMAF, RPL7L1P12, WIPF2, SHH, CHDH, POP1, OR2V2, POU2F3, SEPTIN2, LMBRD1, AGK, SIGMAR1, C5orf47, HSPG2, AP000350.5, LRRN1, PM20D1, ENSG00000236617, ENSG00000263020, APOOL, AC040170.1,
FXR1, VMA22, MEN1, MRPL42, MCMDC2, MRPS25, EYA1, TBCK, AC022509.3, R3HDM1, RNU1-2, ZC3H6, XPO5, ENSG00000279369, AL138831.2, ENSG00000213297, PAF1, CCDC42, GAB3, ADNP, AC002368.1, SLC17A4, INTS8, EIF5A2, AP001107.2,
ENSG00000176222, NUP50, CHD6, GABRA5, ZBTB1, LOC105369885, POLR2E, LAMB4, LINC01115, ENSG00000272921, KLK3, METTL26, ENSG00000256742, AL590666.3, RPS5, FLT4, TEX9, GFOD1, PRMT9, ABHD4, CLSTN3, CEP135, METRNL, RNU2-17P, ARID3A,
ENSG00000233713, PECR, NAP1L1, AC007405.3, NAXD-AS1, GLIPR1L2, VCF1, DOK5, DNASE1L1, DGUOK, CLEC2B, ENSG00000236200, JSRP1, MTFP1, CLDN11, CAGE1, C3orf80, TAF9, ENSG00000254779, WTIP, TTC36-AS1, GSTK1, TACO1, DNAJC11, ENSG00000258529,
FOXN3, SNORD65, H2AC4, COPS3, IL23A, STX7, RPL21P27, S100A11, SPTBN4, SAMD13, NPTX2, GSE1, RPS6KA2, METTL6, AGAP1, SLC1A2, CIB3, RASA3, TRIP6, ENSG00000264589, AC092119.2, PATJ, SGCB, AGR2, KIF22,
OGA, PURG, CENPE, DYRK3-AS1, RPSA, NUMA1, CIC, CHLSN, ZNF281, PHLDA3, LRRC63, TSEN15, AL391421.1, ENSG00000244153, OSGEPL1, FBXO11, RTL8A, SERBP1, UBALD2, CYTH2, ADARB2, USP12, APLF, TRIM69, ENSG00000279581,
MIR1343, SYT5, AL158151.3, RIMS3, BCAM, PPP1R3D, TOP3B, ACO1, MDK, BHLHE40-AS1, ANKFY1, IFT80, LTBP2, ENSG00000260148, AC009522.1, AFTPH, AC040934.1, SRP14, ENSG00000272162, RAN, TMOD1, STRAP, DTYMK, GNL3, PDXDC2P-NPIPB14P,
MIR378A, LINC01044, ENSG00000196826, SHLD2, TMEM62, PLEKHH3, GPATCH8, RPS6KB2, CIB2, PRSS8, GADD45B, IKBKB-DT, RPS10-NUDT3, ISCA1, DNAJC21, PXMP2, MID1, ARHGDIA, KCNA4, ENSG00000267002, PUSL1, TRAF7, WDR5B, PALS1, TMEM186,
ZFP36, ACTR3B, ENSG00000280734, LUZP1, KAT5, JMJD1C-AS1, LOC100652758, ENSG00000233070, TPX2, RPL23AP82, RIMKLB, ENSG00000225039, AGTRAP, RNFT1-DT, AC136475.4, SLBP, CDC37L1-DT, C1GALT1, FAM86JP, CTNNA1-AS1, MTARC2, FADS1, KEAP1, FERMT2, FBXO4,
LINC02716, TJAP1, USP34-DT, HS3ST1, ST20, ENSG00000263063, IGF2BP3, SNHG26, STOML2, H2BC15, MYBBP1A, SREK1IP1, TRMU, RTL6, SETD6, CACFD1, EIF3A, LINC01972, TRRAP, ENSG00000261886, DLEU2, ENSG00000264187, VGLL4, KRTAP5-AS1, GPR12
